telencephalon cell migration
Homo sapiens, Gene Ontology annotations

The orderly movement of a cell from one site to another at least one of which is located in the telencephalon.

Identifier: GO:0022029
Parent terms: is a forebrain cell migration; part of telencephalon development
Child terms with annotated genes: cerebral cortex cell migration (30); substrate-independent telencephalic tangential migration (4); tangential migration from the subventricular zone to the olfactory bulb (4); telencephalon glial cell migration (20)
Aspect: biological process
Evidence codes: IEA electronic annotation; ISS sequence or structural similarity

Genes annotated directly (3):
- CXCL12 (C-X-C motif chemokine ligand 12): involved in, IEA
- FOXB1 (forkhead box B1): involved in, ISS; IEA
- SLIT2 (slit guidance ligand 2): involved in, IEA

Further genes annotated to more specific terms (34):
ADAT2 ADAT3 ADGRG1 ARL13B CDK5R1 COL3A1 DAB1 DAB2IP DISC1 DIXDC1 DRD1 DRD2 EFHC1 FGF13 HTR6 LAMB1 LHX6 LRP8 LRRK2 MBOAT7 NDEL1 OGDH P2RY12 PAFAH1B1 PEX13
RELN ROBO1 RTN4 SOCS7 SRGAP2 SRGAP2C SUN1 SUN2 ZMIZ1
